Disease: congenital afibrinogenemia
Species: Xenopus laevis
Database: Alliance of Genome Resources disease annotations
Description: A blood coagulation disease that is characterized by an impaired blood clotting resulting from a lack deficiency of a the fibrinogen protein (coagulation factor I).
Identifier: DOID:2236
Synonyms: afibrinogenemia; AFIBRINOGENEMIA, CONGENITAL; afibrinogenemias; Congenital Afibrinogenaemia; Congenital Afibrinogenaemias; Congenital Afibrinogenemias
Parent terms: is a autosomal recessive disease; is a physical disorder; is a hemorrhagic disease; is a Inherited Blood Coagulation Disease; is a Coagulation Protein Disorders
Evidence codes: IEA electronic annotation

Associated genes (6):
- fgb.S (fibrinogen beta chain S homeolog): implicated via orthology, IEA based on FGB (Hsa)
- fga.L (fibrinogen alpha chain L homeolog): implicated via orthology, IEA based on FGA (Hsa)
- fga.S (fibrinogen alpha chain S homeolog): implicated via orthology, IEA based on FGA (Hsa)
- fgg.L (fibrinogen gamma chain L homeolog): implicated via orthology, IEA based on FGG (Hsa)
- fgb.L (fibrinogen beta chain L homeolog): implicated via orthology, IEA based on FGB (Hsa)
- fgg.S (fibrinogen gamma chain S homeolog): implicated via orthology, IEA based on FGG (Hsa)
